regulation of retinoic acid receptor signaling pathway (GO:0048385)
Danio rerio, FishEnrichr library GO Biological Process GeneRIF

Set type: genes linked to the term through PubMed papers that mention both

Genes (13):
- aldh1a2 (aldehyde dehydrogenase 1 family, member A2)
- bmp16 (bone morphogenetic protein 16)
- bmp2a (bone morphogenetic protein 2a)
- bmp2b (bone morphogenetic protein 2b)
- bmp4 (bone morphogenetic protein 4)
- etv4 (ETS variant transcription factor 4)
- etv5a (ETS variant transcription factor 5a)
- foxc1a (forkhead box C1a)
- myd88 (MYD88 innate immune signal transduction adaptor)
- prune2 (prune homolog 2 with BCH domain)
- rigi (RNA sensor RIG-I)
- tbx2a (T-box transcription factor 2a)
- tbx2b (T-box transcription factor 2b)
